GO term: nuclear cap binding complex
Species: Macaca mulatta
Database: Gene Ontology annotations
Description: A conserved heterodimeric protein complex that binds to the 5' terminal cap structure m7G(5')ppp(5')N of nascent eukaryotic RNA polymerase II transcripts such as pre-mRNA and U snRNA. The consists of proteins known as CBP20 and CBP80, binds to cap structures in the nucleus, and is involved in pre-mRNA splicing, 3'-end formation, and RNA nuclear export.
Identifier: GO:0005846
Synonyms: nuclear CBC
Parent terms: is a RNA cap binding complex
Aspect: cellular component
Evidence codes: IBA biological aspect of ancestor; IEA electronic annotation

Genes annotated directly (3):
- NCBP2L (nuclear cap binding protein subunit 2 like): part of, IBA; IEA
- NCBP1 (nuclear cap binding protein subunit 1): part of, IEA; IBA
- NCBP2 (nuclear cap binding protein subunit 2): part of, IBA; IEA
